# protein import into mitochondrial matrix (GO:0030150)

Organism: Saccharomyces cerevisiae
Source: YeastEnrichr library GO Biological Process 2018
Set type: genes annotated to a Gene Ontology biological process

Genes (23):
- TIM44 (protein translocase subunit TIM44)
- PAM16 (import motor complex subunit PAM16)
- SSC1 (Hsp70 family ATPase SSC1)
- ZIM17 (Zim17p)
- TIM17 (protein transporter TIM17)
- MGE1 (mitochondrial nucleotide exchange factor MGE1)
- XDJ1 (Xdj1p)
- TOM40 (TOM complex pore protein TOM40)
- MGR2 (Mgr2p)
- TOM70 (protein channel TOM70)
- PAM18 (Pam18p)
- MDJ2 (Mdj2p)
- TIM50 (protein translocase subunit TIM50)
- TOM22 (Tom22p)
- TOM6 (Tom6p)
- TIM23 (protein transporter TIM23)
- MCX1 (Mcx1p)
- AFG3 (AAA family ATPase AFG3)
- YME1 (i-AAA protease YME1)
- PAM17 (Pam17p)
- TIM21 (Tim21p)
- TOM20 (TOM complex receptor protein TOM20)
- TOM7 (Tom7p)
